Organism: Mus musculus
Source: Mouse Genome Informatics, Mammalian Phenotype annotations of single-gene genotypes

Genes whose perturbation gives this phenotype (2):
- Fstl1 (follistatin-like 1): Fstl1<tm1.1Nju>/Fstl1<tm1.1Nju> PMID:22485132
- Dlg1 (discs large MAGUK scaffold protein 1): Dlg1<tm1Taki>/Dlg1<tm1Taki> PMID:17435047

Further genes annotated to more specific terms (1):
Cldn4

Phenotype: abnormal ureter urothelium morphology
any structural anomaly of the epithelial lining of the luminal space of the ureter
Identifier: MP:0011484
Parent terms: is a abnormal ureter morphology; is a abnormal urothelium morphology
Child terms with annotated genes: ureter urothelium hyperplasia (1)
